microRNA set: UUGCCUA
Species: Homo sapiens
Database: miEAA, miRBase Seed family mature

microRNAs (1):
hsa-miR-4774-3p
